# Neonatal Opiate Withdrawal Syndrome

Organism: Homo sapiens
Source: DisGeNET, all sources
Class: Mental or Behavioral Dysfunction

Score below 0.1, mostly text-mined (6):
- ACTB (actin beta)
- CYP19A1 (cytochrome P450 family 19 subfamily A member 1)
- DRD2 (dopamine receptor D2)
- LEPR (leptin receptor)
- NPY2R (neuropeptide Y receptor Y2)
- OPRM1 (opioid receptor mu 1)

UMLS: C3274639
